Pathway: transforming growth factor-beta Smad dependent signaling pathway
Species: Mus musculus
Database: Rat Genome Database Pathway Ontology annotations
Description: Transforming growth factor-beta (TGF-beta) signaling is one of the best characterized modules of the Tgf-b superfamily pathways. Binding to the type II receptor leads to activation of the type I receptor and subsequent activation of the Smad pathway. Nuclear translocation of Smad(s) and interaction with transcription factors leads to activation or repression of many genes.
Identifier: PW:0000490
Parent terms: is a transforming growth factor-beta signaling pathway; is a signaling pathway pertinent to development
Child terms with annotated genes: altered transforming growth factor-beta Smad dependent signaling pathway (7)
Evidence codes: IMP mutant phenotype; ISO sequence orthology; TAS traceable author statement

Genes annotated directly (26):
- Tgfb2 (transforming growth factor, beta 2): TAS PMID:15109563; ISO from PID
- Fkbp1a (FK506 binding protein 1a): ISO from PID; ISO PMID:12809600
- Tgfb1 (transforming growth factor, beta 1): TAS PMID:15109563; ISO from PID
- Atf3 (activating transcription factor 3): ISO PMID:16322555; ISO PMID:18061509
- Runx2 (runt related transcription factor 2): ISO PMID:16322555; ISO PMID:18061509
- Tgfbr2 (transforming growth factor, beta receptor II): ISO from PID; ISO PMID:14729511; ISO PMID:15109563; 1 more
- Foxo4 (forkhead box O4): ISO PMID:16322555; ISO PMID:18061509
- Tgfb3 (transforming growth factor, beta 3): ISO from PID; ISO PMID:12809600
- Smad3 (SMAD family member 3): ISO from PID; ISO PMID:16891311
- Zfyve9 (zinc finger, FYVE domain containing 9): ISO from PID; ISO PMID:12809600
- Runx1 (runt related transcription factor 1): IMP PMID:16322555; IMP PMID:18061509
- Creb1 (cAMP responsive element binding protein 1): ISO PMID:16891311
- A2m (alpha-2-macroglobulin): IMP PMID:12809600
- Foxo3 (forkhead box O3): ISO PMID:16322555; ISO PMID:18061509
- Smad2 (SMAD family member 2): ISO from PID; ISO PMID:12809600; ISO PMID:16959941; 1 more
- Crebbp (CREB binding protein): ISO PMID:16322555; ISO PMID:18061509
- Dcn (decorin): ISO PMID:12809600
- Smad4 (SMAD family member 4): ISO from PID; ISO PMID:12809600; ISO PMID:16959941
- Smurf2 (SMAD specific E3 ubiquitin protein ligase 2): ISO from PID; ISO PMID:12809600
- Foxo1 (forkhead box O1): ISO PMID:16322555; ISO PMID:18061509
- Tgfbr3 (transforming growth factor, beta receptor III): ISO from PID; ISO PMID:12809600
- Smad7 (SMAD family member 7): ISO from PID; ISO PMID:12809600
- Smurf1 (SMAD specific E3 ubiquitin protein ligase 1): ISO from PID; ISO PMID:12809600
- Tgfbr1 (transforming growth factor, beta receptor I): ISO from PID; ISO PMID:12809600; ISO PMID:18684975
- Foxh1 (forkhead box H1): ISO PMID:16322555; ISO PMID:18061509
- Runx3 (runt related transcription factor 3): ISO PMID:16322555; ISO PMID:18061509

Genes annotated directly: ISO from PID (41):
Arrb2, Axin1, Bambi, Camk2a, Cav1, Ccn2, Ctnnb1, Dab2, Dact2, Daxx, Dynlrb1, Eif2a, Grb2, Itch, Map3k7, Nedd4l, Ocln, Pard6a, Pdpk1, Pml, Ppp1ca, Ppp1r15a, Ppp2ca, Ppp2cb, Ppp2r2a,
Rhoa, Rnf111, Rps6kb1, Shc1, Skil, Sos1, Sptbn1, Strap, Tab1, Tab2, Tgfbrap1, Wwp1, Xiap, Yap1, Ywhae, Zfyve16
